Set: MYH7B
Species: Homo sapiens
Database: Harmonizome dataset Pathway Commons Protein-Protein Interactions
Description: myosin, heavy chain 7B, cardiac muscle, beta. The myosin II molecule is a multi-subunit complex consisting of two heavy chains and four light chains. This gene encodes a heavy chain of myosin II, which is a member of the motor-domain superfamily. The heavy chain includes a globular motor domain, which catalyzes ATP hydrolysis and interacts with actin, and a tail domain in which heptad repeat sequences promote dimerization by interacting to form a rod-like alpha-helical coiled coil. This heavy chain subunit is a slow-twitch myosin. Alternatively spliced transcript variants have been found, but the full-length nature of these variants is not determined. [provided by RefSeq, Mar 2010] (NCBI Entrez Gene Database, 57644)
Link: http://www.ncbi.nlm.nih.gov/gene/57644
Set type: interacting protein
Association: protein-protein associations from low-throughput or high-throughput protein-protein interaction data
Measurement: association by data aggregation

Genes (149):
ACSM2B, ACTA1, ACTA2, ACTB, ACTBL2, ACTC1, ACTG1, ACTG2, AKAP8, BAIAP2L1, BAZ1A, BCLAF1, CGN, CNTRL, COIL, CPT1A, CSE1L, CWC15, DBN1, DDX50, DOK6, EFTUD2, EIF2A, EPS15L1, ESR1,
ESR2, EXOSC10, EXOSC4, FMR1, FTSJ3, FXR2, GCC2, GNL3, GSN, GTF3C2, GTF3C3, GTF3C4, GTF3C5, H2BC12L, H4C6, HNRNPCL1, HNRNPH2, HSPA1B, HSPA8, KANK2, LACTB, LAMB1, LAS1L, LIMA1, LRRC59,
MED1, MED17, MED4, MIDEAS, MKI67, MLLT1, MRPS15, MRPS22, MYBBP1A, MYH13, MYH14, MYH4, MYH7, MYL6, MYLK, MYLK2, MYLK3, MYO1C, MYO1D, NAT10, NCOA3, NEBL, NEFH, NKRF, NOLC1,
NOP56, NRF1, NRIP1, PELP1, PIP, PKP3, POLR1E, POM121, PPRC1, PSMD12, PTCD3, PTPN23, PURA, PURB, PWP1, RBM10, RBM14, RBM28, RFC1, RFC2, RFC4, RIMS2, RPL10A, RPL17, RPL18A,
RPL23, RPL29, RPL36AL, RPL7, RPL7A, RPLP0, RPS11, RPS13, RPS16, RPS17, RPS18, RPS25, RPS26, RPS27L, RPS3, RPS4X, RPS9, RRP1, RRP12, RRP1B, SEMG2, SENP3, SHROOM3, SMARCA5, SMN2,
SMYD1, SP1, SPOUT1, SPTBN2, SRRM2, STAU1, STK31, SURF6, TTC21B, UBA52, UBC, UBN1, UBR3, VMAC, VPS41, WDR18, WNK4, ZC3H18, ZC3HAV1, ZFP91, ZFR, ZNF512B, ZNF638, ZSWIM9
